# Hypocalcemia autosomal dominant

Organism: Homo sapiens
Source: Enrichr library Rare Diseases GeneRIF ARCHS4 Predictions
Set type: genes associated with a disease
Resource: https://www.ncbi.nlm.nih.gov/gene/about-generif

Genes (200):
ACTN4, AGPAT3, AKT1, AKT1S1, AMN, ANAPC2, ANKRD52, ANO9, ANXA11, AOC1, APH1A, ARFGAP1, ARHGEF16, ATP1A1, ATP2A3, ATXN2L, BAG6, BCAR1, BCL9L, C1orf115, CAMSAP3, CANT1, CAPN1, CAPN15, CAPNS1,
CDC42BPB, CDC42BPG, CDH1, CDHR2, CDHR5, CDX2, CENPB, CEP170B, CERS2, CES2, CFB, CGN, CHGA, CHMP4B, CIC, CLDN3, CLDN4, CLDN7, CLPTM1, CLRN3, CLUH, CORO1B, CPT1A, CTDSP1, CYB561,
CYP4F12, DAB2IP, DGAT1, DNAJC5, DNM2, DVL3, DYNLL2, EEIG1, ELMO3, ENTPD8, EPCAM, EPS8L2, EPS8L3, ERBB3, ERF, ERGIC1, ESRP2, ESRRA, FABP1, FAM120A, FBRS, FOXP4, GAK, GANAB, GIPC1,
GNB1, GNB2, GPA33, GRINA, HDLBP, HIP1R, INF2, INPP5J, INPPL1, INTS1, ISX, ISY1-RAB43, ITPK1, KHNYN, KIAA2013, KRT8, LASP1, LGALS3BP, LRP10, LRP5, LSR, MAP2K2, MAPKAPK2, MGAT4B, MINK1,
MISP, MLLT6, MOGAT2, MOGS, MXD4, MYH14, MYO1A, MYO1C, MYO1D, NBL1, NFE2L1, NHERF1, NHERF2, NHERF4, NHSL3, NOMO1, NOMO2, NOP9, NR1I2, NUCB1, NUMA1, OGFR, P4HB, PACS1, PAX1,
PCK2, PCNX3, PGAP6, PHGR1, PIEZO1, PLCB3, PLXNB2, PNPLA6, PPDPF, PPP1R16A, PPP6R1, PRKACA, PRKCSH, PRR15L, PRSS8, PTH, PTPA, PTPN23, RAB1B, RAB5B, RAB5C, REPIN1, RRBP1, RUSF1, RXRA,
SACK1H, SBF1, SCAF1, SCRIB, SDF4, SEC16A, SEC61A1, SELENOP, SEPTIN9, SH3GLB2, SLC12A7, SLC27A4, SLC2A4RG, SLC38A10, SLC39A5, SLC39A7, SLC4A2, SMARCD2, SOWAHB, SPINT1, SSH3, ST14, STARD10, SURF4, SZRD1,
TAOK2, TBC1D9B, TGOLN2, TJP3, TLE5, TMBIM1, TMEM127, TMEM214, TMEM259, TMEM54, TNRC18, TPCN1, U2AF2, UPF1, USF2, USH1C, VAV2, VIL1, ZBED10P, ZC3H7B, ZDHHC5, ZMIZ2, ZNF664, ZNF865, ZSWIM8
